Organism: Homo sapiens
Source: DSigDB
Evidence: approved drug, PubChem bioassay activity

Targets (2):
- ALOX15 (arachidonate 15-lipoxygenase): Potency 19.9526 uM
- HRH1 (histamine receptor H1)

Compound: FEXOFENADINE HYDROCHLORIDE
